Myod1 (myogenic differentiation 1) (part 4 of 4)
Mus musculus, TFLink, small- and large-scale evidence

Targets, continued:
Tceanc, Rin2, Eif3d, Kcns1, Mchr1, Ofd1, Trrap, Tspan4, Cds1, Acta2, Utp14b, Aar2, 2810021J22Rik, Mis18a, Arih1, Ptbp3, Ppan, Fam131c, Tac4, St8sia3, Zc2hc1c, Il17rb, Mrnip, Ip6k3, Lipt2,
Kctd9, A830005F24Rik, Gpr45, Hexim1, Tent4b, Ap5m1, Heg1, Crat, Tomm6, Borcs7, Rlbp1, Tpk1, Pak6, Rpl26, Mrpl37, Gsap, Rufy2, Ptpn22, Abhd11, Stard6, Spag4, Krt9, Duoxa2, Map2k6, Rangrf,
Gng12, Efhc1, Kmo, Skic8, Ift172, Sh3gl1, Arfip1, Mrps7, Appl1, Kcnc2, Nlgn1, Cdca8, Zbtb7a, Pam, Ecm1, Mapre1, Plin3, Ahnak, S100a2, Smim30, Asb10, Ebf2, Spidr, Zfyve28, Hrh3,
Phlpp2, Mlxip, Gm15737, Tmsb15a, Tceal7, Pnpo, Acp7, Tbc1d14, Atf3, Lrrfip2, Gm14180, Phf23, Smad2, Sapcd2, Zfp184, Trip10, Kif16b, Plxnb2, H2-M10.4, Arg1, Rad54l2, Scaf1, Dpf1, Art5, Slitrk2,
Mymx, Memo1, Prr5, Dhx30, Nbeal1, Il1rap, Ggn, Rmnd5b, Golgb1, Styxl1, Rpl6, Nprl2, Vrk1, Bsx, Ercc3, Prkdc, Zfp451, Ndufv2, Sf3b6, Mif, Soat1, Ccdc137, Amdhd1, Dhrs1, B4galnt1,
Ankrd11, Exo1, Spryd7, Rap1b, Sh2d1b1, Lars1, Mpp3, Man2c1, Fgd1, Bmp5, Shq1, Lrrc9, Tab2, Oas1h, Lipa, Tmem204, Ktn1, Trim21, Triobp, Sgsm3, Rrp8, Tmprss7, Brd7, Rbbp4, Zfp688,
Phf13, Atp13a3, Spsb1, Gm266, Galnt1, Tm2d3, F830045P16Rik, Klhl32, Nptxr, Mxra8, 1810049J17Rik, Fkbp15, Nek4, Dnajc25, Elob, Gchfr, Armc8, Atad2, Bdp1, Elf3, Snrpe, Rpl10a, Bcl9, Spp2, Spata31e2,
Bcorl1, Rbfox1, Fancc, Polg, Adcy5, Cpq, Pou2f1, Rad54l, Slc35b1, Fmnl2, Paf1, Wwp1, Cobll1, Kctd1, Pxdn, Kremen1, Mpped2, Pon2, Rps12, Sprr4, Il11ra1, Faf2, Srrd, Sez6, Lrrc51,
Ezr, Uchl3, Arhgap4, Hspb7, Il1a, Gm20422, Vhl, Fhip2b, Etfb, Atad5, Gm9978, Rsph3b, Prr11, Smtnl1, Tgm7, Sigirr, Fancl, Clk4, Pde6a, Lhfpl3, Klk1b26, Cep295nl, Mospd1, Coro7, Hsp90aa1,
Mdn1, Topors, Nnmt, Tgoln1, Hadh, Capn8, Trmt61a, Gm21974, Tram1, Zbtb10, Egflam, Crxos, Dmd, Cdc14b, Tbkbp1, B3galt2, Rccd1, Wdr83, Slc25a28, Tmem169, Rnf185, Ypel1, Patj, Kif13b, Lgals2,
Lrtm1, Akt3, Dgka, Cdc7, Pkia, Rnf25, Mreg, Fxr2, Pbx3, Cnot9, Dpp6, Amigo3, Syvn1, Mindy2, Gprasp3, Ccdc17, Rimkla, Hrc, Plppr2, Atrip, Psmb3, Etv1, Arhgap25, Cdsn, Ssrp1,
Sfrp2, Rpl36a, Sack1e, Amn1, Suds3, Hmbs, Tmem63c, Atp5f1a, Raet1e, Tmem18, Cntn4, D7Ertd443e, Lamb3, Wfdc1, Or10ak8, Alg3, Cpap, Fgf20, Zfp81, Pdzrn3, Bclaf3, Otud7b, Zfp664, Castor2, Mzt1,
Fam222a, Lif, Lmf1, Fimp1, Kit, Nsl1, Htr1b, Nus1, Tc2n, Dusp1, Pard6b, Lhx3, Wipf1, Zkscan2, Timp2, Marchf11, Mre11a, Coa4, Psmd13, Zbtb6, Lrrc72, Taf11, Nudcd3, Slc30a1, Rfx7,
Smyd5, Ranbp9, Itga8, Abcg1, Garin2, Dab1, Hfe, Adprm, Sec13, Rab14, Zfp788, Dbndd2, Lmbrd1, Clasp2, Hsd17b4, Zfp956, Acad10, Rap1a, Pnpla6, Dock6, Map6d1, Virma, Washc1, Tmem150a, Dvl3,
Sos1, Ccdc107, Dtd1, Zeb1, Rasal1, Yju2b, Rab8a, Cblc, Syngap1, Ccng1, Gipc2, Adrb1, Psmb2, Nek11, Mapk8ip3, C2cd5, Rhbg, Arhgef17, Cntnap1, Taz, Itpka, Zfp354a, Slc25a32, Nr1h2, Peg3,
Tlcd2, Mks1, Abitram, Mob3c, Srsf3, Ddias, Osbpl5, Ctxn2, Cox5a, Tep1, Cdc27, E2f3, Kifc1, Golga7, Mphosph9, Fam133b, Ahi1, Tspan5, Kctd4, Atp9b, Uck2, Lzts2, H3-3a, Arid4b, Dbndd1,
Fanca, Cdv3, Usp2, Tmem208, Cep41, Fau, Chadl, Glyr1, Pign, Emp2, Pcbp2, Eepd1, Itgb4, Sgip1, Cyp4f17, Ubxn11, Rsrp1, Psmd14, Slc30a6, Tmem179, Rbm8a, Uggt1, Prss55, Snrpd3, Eddm13,
Tbx3, Negr1, Tmem47, Xrcc2, Islr2, Eme1, Nfil3, Cpd, Fyn, Ghrh, Cap1, Atad3a, Arf1, Adgrl2, Maml1, Rb1, Irx5, Rbpj, Git1, Gnai2, Rimbp2, Slc9a2, Gramd2a, Usp42, Ubxn1,
Sytl1, Gna13, Plxnd1, Snrpg, Fuom, Slc39a8, Washc3, Ap1s1, Slc25a2, Uap1, Crb1, Zup1, Stk39, Nkapd1, Ywhaq, Ccnk, C2, Anp32e, Ammecr1l, Larp6, Lrrc38, Snapc1, Slc16a11, Cct4, Caprin2,
Cmss1, Llgl2, Eif4g2, Abraxas1, Zfp9, Slc15a4, Akap7, Commd1b, Ptk7, Pnpla5, Nol4, Sdad1, Pygb, 2210016L21Rik, Vps37b, Itga4, Muc1, Pcdha8, Ik, Gnas, Nab2, Chrd, Smim3, Rab3gap2, Gm10190,
Plod2, Inpp1, Ggt1, Cd300c, Lpgat1, Zbtb12, Tmem242, Cacna2d4, Trim12c, Dclk1, Endov, Pot1b, Seh1l, Tnni3, Sort1, 4921504E06Rik, Tmem175, Phykpl, Rnf123, Ubl5, Pgls, Kcng1, A930033H14Rik, Acp2, Izumo2,
Gm43720, Catsper4, Col10a1, Dgke, Dock7, Mpp7, Kif20a, Dgcr2, Asic1, Wdr54, Fh1, Ddc, Plin4, Erbb4, Xylb, Lrch1, Atp5pd, H2ac22, Cactin, Sstr3, H2bc21, Wnk2, Clstn2, Cpeb2, Urah,
Lancl2, Meak7, Septin6, Adamts13, Cbx8, Taf1b, Ptch1, Cdk5rap2, Gpc5, Taok2, Rps27a, Scel, Otub2, Card10, Skic3, Socs1, Traf5, Gm10699, Dnaja2, Impdh2, Rpp25l, Safb, Tufm, Rwdd3, Krtap5-20,
Pggt1b, Ess2, Nipsnap2, Klhdc2, Ro60, Tmod4, Gnal, Morn4, Defb28, Gda, Nkrf, Chrna4, Morn5, Fn3k, Supt7l, Mib1, Elapor2, Lin7b, Ccdc148, Tfdp1, Usp6nl, Nol7, Pgghg, Atp4a, Spryd3,
Crip1, Rsad1, Gfra2, Odc1, Rnasel, Fibp, Slco4c1, Snrpa1, Trmt5, Gsk3a, Cisd1, Fbxw8, Rlim, Zfp472, Smpd4, Dapp1, Abcd1, Suz12, Tmem222, H2ac7, Prelp, Nup93, Emid1, Ccdc43, Mroh8,
Cd81, Pten, Zzz3, Arpc5, Mastl, Surf2, Tusc1, Ric8b, Syncrip, Rpl24, Ap2s1, Batf3, Uqcrh, Nos2, Mtpn, Pex19, Ppp4c, Kbtbd7, Prss51, A630001G21Rik, Mocs2, Tmem19, C2cd3, Ankle1, Phf14,
Peli2, Cadm4, Entrep3, Gatm, Dync1li1, Gale, Bcl10, Gtsf1, Alg10, Coq6, Cib3, Garin1a, Arid2, Eva1c, Clmn, Rffl, Ggct, Pik3ca, Ndufaf8, Itfg1, Col1a1, Plekha6, Map4k2, Ddx6, Tubgcp2,
Pura, Ubxn8, Sidt1, Eid1, Slc34a2, Sco2, Fastk, Isca1, Rragd, Cd276, Psmd4, Med19, Nadk, Aldh18a1, Fan1, Glis3, Akap1, Zpld1, Epha5, Setd6, Flrt1, Zfp94, Rtkn2, Mavs, Tsacc,
Orc3, Rpl31, Plxdc2, Zfp952, Tmem177, Eif3l, Acvrl1, Robo3, Vapb, Pnrc1, Gnai1, Bdh1, Grik5, Mrpl23, Smn1, Mrpl34, Snx25, Cd300a, Ankzf1, Emx2, Sh2d3c, Haus8, Got1, Eda, Rab4a,
Tbc1d25, Lrrc20, Acp5, Klhl35, 4930447C04Rik, C7, Wiz, Cdc26, Lhx4, Pth1r, Wipi1, Sh3bgrl3, Vps26a, Cdkl3, Scd2, Rps14, Rab34, Diaph3, Gm5447, Cc2d1a, Arpc4, Sertm1, Xpa, Clstn3, Adam12,
Zfp280d, Krtap5-4, Mfsd6, Yeats4, Ppp1r14b, Tada3, Klhl15, Ppp1r13b, Palmd, Dek, Dcaf6, Ciao3, R3hcc1l, Chchd6, Rnf126, Samd15, Slc33a2, Proca1, Eogt, Wfdc2, Rpgrip1l, Atxn2l, Pqbp1, Plpp4, Pacsin2,
Cspp1, Ddx23, Gtf2e2, Kcnip2, Cdca7, Dapk2, Gstm5, Arrdc1, Or5p81, Stk25, Pbk, Rexo1, Syt12, Glce, Nup85, Sart3, Tbce, Trip4, Oga, Gpn2, Rnf43, Clpb, Arhgef40, Tshz1, Map2k7,
H2ac6, Strip2, Rfx5, Yif1a, Rnf139, Lemd2, Sez6l, Timeless, Dync1i1, Pdgfd, Dnaaf10, Trnt1, Cybrd1, Foxf2, Helz2, Cyria, Nhsl2, Cdh3, Bhlha15, Snx24, Nop53, Hmgn1, Prkcq, Brsk2, Fut1,
Sgsm2, Pcdh15, Cxadr, Spef2, 4933408J17Rik, Adamts20, Senp2, Snrpc, Add1, Gm10797, Efcab7, Slc25a14, Rnf24, Nkap, Cdc25c, Gm10912, Icam5, Rab17, Kirrel1, Hrob, P2ry2, Mcoln2, Nox1, Ska2, Sfxn4,
Ccdc126, Mecom, Ptger4, Yae1d1, Gli3, Nudt21, Urod, Pgap1, Myo5a, Tmco1, Lrpprc, Hmcn2, Rbm17, Zxdc, Uox, Hcn4, Sf3a2, Vps36, Sass6, Abcb4, Slc7a1, Rxylt1, Zfp760, Nxpe2, Rpn2,
Gatc, Arhgef37, Trim13, Chuk, Ralgps1, Cd300lb, Lcor, Slc26a5, Lrrc49, Timp1, Aen, Lrrc73, Atp2a2, Slc16a10, Foxa3, Ccdc13, Ibtk, Tmprss13, Gm49948, Api5, Stox2, Cryzl2, Onecut1, Nphs1, Pcdh12,
Dbh, Mrpl4, Avpi1, Hacl2, Fam20a, Tatdn2, Atxn7l3, Smurf1, Mphosph6, Prelid1, Gm13539, Kif3a, Hoxa1, Ccdc192, Lin9, Lyst, Adam22, 9330182O14Rik, Polr2b, Pet117, Cbx2, Ttc32, Slf1, Loxl4, Clec2d,
Timm9, Rufy3, Zfp951, Nes, Erp44, Kat7, Mex3b, Acox3, Prdm4, Tpm2, Tnfrsf8, Pts, Rrbp1, Stk11ip, Ppp1r12c, Aire, Mtch2, Utp15, Paqr3, Dpysl3, Serpinb9d, Rita1, Abi2, Fktn, Trappc10,
Tex15, Snap29, Camk1g, Gbe1, Cspg4, 4933430I17Rik, Obi1, Znhit1, Snai3, Cyren, Ajuba, Igfbp4, Spdl1, Rtn4rl2, Chek1, Nr4a1, Ripk1, Relt, Odf2l, Nod2, Npff, Apc2, Otulin, Fbll1, Pde4d,
Sumo3, Gclm, Or4b12, Ubxn10, Spop, Gm28539, Spmip11, Mcat, Ttc12, Ripor2, Nrip1, Dtnb, Tubd1, Dnajc15, Micu2, Gas1, Gm49486, Dmxl2, 4933415A04Rik, Mmut, Ddah1, Psmb1, P4ha3, Or2y3, Plcb1,
Gls2, Napb, Arhgef28, Myh14, Col6a2, Slc13a4, Rhbdf1, Cabyr, Kpna1, Dsg1b, Elapor1, Synrg, Sgk2, Sytl3, Gatb, Sf1, Asnsd1, Dcun1d1, Grina, Gm21958, Ankrd12, Tbrg4, Polr3h, Ormdl2, Tsc22d3,
Eif1ad, Nova2, Zmynd8, Fbxo36, Calb1, Zfp963, Trim14, Hmces, Htatsf1, Oprm1, Scyl3, Sned1, Cers6, Ice2, Tnrc6c, Zfp819, Slc5a11, Ankdd1b, Agtpbp1, Zfp663, Col5a2, Zfp526, Epha10, Ttc23l, Srp14,
Cdk2ap1, Morc2a, Ring1, Slc25a3, Zfp408, Arrb1, Gm11541, Fa2h, Pcmtd2, Dhx40, Ntm, Tango2, Itln1, Trmo, Mkks, Wbp2, AI606181, Cadm3, Rptor, Scamp1, Zc3hc1, Fadd, Tmem200c, Borcs5, Plekhb1,
Trp53bp2, Gm10715, Spout1, Rbm24, Supv3l1, Aph1c, Mcmbp, Mapkap1, Rad51c, Atp5f1c, Vstm2a, Vmn1r89, Brdt, Pglyrp1, Rarg, Serpine1, Ociad2, BC049762, Adgrb1, Gcnt1, Sub1, Mnx1, Tcaf1, Rnf44, Lpar1,
Pigk, Usp22, Spns2, Zdhhc7, Ugt2a3, Fank1, Trpm4, Nfatc3, Itm2c, Hcn3, Ccdc190, Igfn1, Isg20, Arpc2, Sirt4, Rpl41, Foxp1, Raly, Colec12, Nrg4, Akr1b8, Cep152, Sync, Tbp, Cspg4b,
Rmnd5a, Atg16l2, Plscr1, Plekhm3, Mrps18b, Dnajc16, Filip1, Mtfmt, Slc5a3, Traj33, Cfap161, Pgap4, Casd1, Spin1, Adrm1, Casp12, Bend3, Ndufb2, Dock9, Fas, Ptar1, Ca12, Tbxa2r, Tbl3, Plpp6,
Ggps1, Ddb2, Taldo1, Zcchc7, Net1, Tcp11l2, Tmx2, Mc3r, Fgf5, Ift25, Sart1, Zfp729b, Rpl32, Nppc, Hibadh, Tmem41a, Nnat, Tspan9, Map3k7, Rcor2, Cemip2, Pus7l, Triqk, Sult5a1, Gpc6,
Ppp2r5b, Ap2a1, Tnfrsf19, Elavl1, Lrp6, Casp9, Wdr3, LTO1, Unc50, Pck2, Pik3cb, Mfge8, Elmo1, Med18, Svs6, Myo9b, Cd151, Pdgfrb, Zfp942, B4galt4, Tmem232, Ifit1, Cacybp, Tubgcp5, Usp46,
Epm2aip1, Mphosph8, Gfod2, Dll3, Hddc2, Tzmp1, Hif1an, Pde4c, Utp18, Atpaf1, Ckap2l, Tvp23a, Spart, Ankib1, Echdc2, Isyna1, Cntd1, Zbtb5, Degs1, Csnk2a1, Tnfaip1, Stat5b, Kat8, Lig4, Anapc11,
Kif15, Glb1l2, Med22, Nicol1, Pla2g2d, E2f1, Xirp1, Cnot8, Flywch1, Bloc1s1, Cpne2, Gm2381, Atg14, Rex1bd, Nptn, Sp1, Opcml, Bacc1, Sec16a, Vegfb, Foxk2, Lmbrd2, Srcap, Aplp2, Tmsb10,
Hoxb9, Plekha7, Dnase1l2, Nradd, Mest, Ifit1bl2, Lpin1, Phlda2, Tmem70, Septin9, Fbxo48, Ung, Scaf4, Cerk, Epm2a, Chst10, Nudt18, Epb41l2, Fbh1, Gna14, Tceal5, Zfp764l1, Sgo1, Syf2, Map4k1,
Tomm40, Kcna4, Ndrg3, Phf20l1, Polr1b, Plk5, Ropn1l, Gm10778, Slc25a51, Dlgap2, Wdr25, Stab2, Zfp871, Rps6ka6, Zmat3, Eif4ebp2, Sypl1, Sack1c, Kidins220, Nr2c1, Kcnma1, Kif1a, Gm44503, Agfg2, Nfatc2ip,
Timm22, Clip1, Dcaf17, Slc25a36, Smc4, Ccin, Meiob, Cd300ld3, Eef2, Vamp1, Pla2g7, Fra10ac1, Ubxn6, Igf2r, Lin7c, Rnf222, Scx, Phf21b, Klhl8, Ero1a, Ank3, C1galt1c1, Bex1, Ip6k2, Clhc1,
Mettl8, Ewsr1, Ankrd13d, Erich1, Chkb, Fads6, Krtap1-3, Ocrl, Hs6st1, Pdzd8, Meltf, Msh3, Litaf, Tmem97, Nampt, Hectd2, B3galt6, Rheb, Emc7, Thop1, Tmem82, Art1, Atp6v1g2, Rps23rg1, Tdh,
Osbpl7, Tcf25, Tlcd1, Med25, Cited1, Ern1, Drp2, Ube2s, Peli1, Il13ra1, Mthfd2l, Dnph1, Zfp950, Cdh11, Plekhm1, Enpp4, Dab2, Aktip, Snrnp70, Fbxl13, Stmn1, St6galnac6, Bcl9l, Ifit2, Kdm6b,
Stom, Dennd2b, Tmem184c, Cecr2, Ddx59, Dhx35, Gstm2, Kcnh8, Dnajb1, Mllt3, Cdk14, Nr2f2, Zfp623, Ccdc88a, Neu3, Rnf40, Ercc4, Cnpy4, Atxn1l, Rps13, Glg1, Septin11, S100a13, Gnb1l, Szt2,
Lman1, Cgn, Vezf1, Dipk1a, Plaat5, Cracr2b, Slc35a1, Ttc16, Extl2, Dnajb3, Tent5c, B230307C23Rik, Ndufa8, Sirt7, Ccdc18, Lrwd1, Otop2, Ldlrap1, Cxcl17, Cdc73, Trim66, Cdc42se1, Atf4, Rad21, Ndufs2,
Cntn5, Ccdc12, Slu7, Kif26b, Ccn5, Nsmaf, Rhno1, B3gnt2, Ppm1f, Ppp2r5e, Cyb5d1, Bco1, Lrp10, Wars1, Nt5c, Zfp976, Bdnf, Agk, Cacna2d2, Gpatch2l, Sorl1, Aco2, Epor, Dedd2, Gm42674,
Arhgef15, Zbtb44, Relb, Mad2l1, Pm20d1, Ecsit, Thsd7b, Hemk2, St13, Epo, Cs, Rnf130, Cibar1, Ocel1, Rnf26, Foxf1, Plcl1, Rpl13, Tcte2, Rnf39, Sec14l2, Sprn, Mras, Mrpl39, Kank1,
Tmem125, Ttc21a, Snrpb2, Nufip1, Ckm, Hsp90b1, Catip, Tmc6, Retreg3, Phrf1, Gm42957, Ireb2, Neurl3, Nusap1, Cbll1, Ikzf5, Zc3h18, Hmgxb3, Ncoa7, Dtymk, Ago4, Psmd3, Josd2, Galnt18, Zfp503,
Dyrk1b, Arpc1b, Hs2st1, Micu1, Marchf5, Slc2a3, Cdkl5, Dnai1, Ppm1b, Usp45, Ppp2r3c, Lrsam1, Cdc25b, Reps2, Ak3, Eri2, Trmt13, Usp33, Sdhaf3, Scn5a, Tdp1, Prmt8, Azin1, Gap43, Gria3,
Pygo2, Lrrn4, Tmub1, Ints2, Hgs, Ppp1r27, Hspb2, Tram2, Ndufa11, Gns, Thbd, Rasgrp3, Zfp696, Fbxl22, Ercc5, Ncbp3, Tas2r7, Samd12, Strit1, Cplx3, Slc36a1, Foxi1, Trmt9b, Ubald2, Mboat2,
Kcnj4, Atp13a1, Nsun4, Spindoc, Znhit6, Ccr6, Kif19a, Klhdc7b, Nsd1, Ppib, Gm10654, Iqsec1, Atp6v0c, Tgfb3, Mtnd1, Slc23a4, Ccdc71, Ascc3, Fam76a, Thg1l, Vps13b, Pitrm1, Rnf103, Slc40a1, 1700008P02Rik,
Gja4, Apoc1, Lrrc8a, Iqch, Ppp1r3d, Pxn, Neurl1b, Foxo3, Gask1a, Bad, Yod1, Slc35c1, Trim25, Mafb, Insr, Luzp1, Tagln2, Ntng2, Man2b2, Noto, Unc5b, Cd109, Cgref1, Repin1, Tjp1,
Ttc39c, Drosha, N4bp2l2, St8sia1, Atg9b, Tor1aip1, Ppargc1a, Crispld2, Arih2, Invs, Snap47, Elk4, Fntb, Slc25a45, Rab40c, Gm11214, Dact1, Txnrd3, Mllt11, Piwil4, Mfsd2a, Ndufab1, Rev3l, Ift22, Ddx31,
Hint3, Gdi1, Plekha8, Krcc1, Brca2, Tchhl1, Dpf2, Rapgef3, Serp2, Aqr, Gm28044, Zfp935, Cracd, Rhoj, Grm4, Recql, Ifitm7, Klhl34, Krt14, Get4, Ccnq, Apobec1, Gyg1, Elp3, Tfb1m,
Paxbp1, Ppard, Grin3b, Ipp, Mtmr14, Arhgef11, Abhd4, Snn, Sema4g, Etf1, Wdr33, Oxnad1, Hadhb, Mrpl49, Trappc2, Kcnmb4, Cfap54, Nln, Eif3f, Tsc22d1, Eno3, Rrp7a, Nbl1, Dut, Prpsap1,
Pde1a, Nfatc4, Nwd1, Slc25a19, Nox4, Best1, Elavl3, Serpina10, Ankrd35, Cpxm2, Klhl2, Senp6, Marchf7, Exoc6, Or5d41, Podn, Ptgr1, Cast, Qsox1, Utp11, Aars1, Smurf2, Dbnl, Mpc2, Snx29,
Mon2, Trub1, Mknk2, Impdh1, Tmem217, Papolg, Fkbp9, Rpusd3, H13, Clvs1, S100z, Psmd2, Cep20, Zfp382, Ddr2, Slc10a4, Slc25a24, Gpr180, Anpep, Ccbe1, Gypc, Dnajc14, Fbxl2, Rere, Ralgds,
Tafa5, Vangl2, Rnf150, Zfp687, Cry1, Unc5c, Tfpi, Fem1c, Fcgrt, H2ac8, Sil1, Nherf2, Tm2d2, Prdx3, Arhgdig, Ecd, Zfp367, Sult2b1, Slc25a29, Tpcn1, Prkcd, 6430548M08Rik, Cycs, Hk2, Irag1,
Agxt, Zgpat, Rorc, Gripap1, Chd4, Garin1b, Tmem117, Acbd7, Eps15l1, Fgd6, Amfr, Cldn34c1, Hgsnat, Cfap44, Alkbh5, Zmym1, Vpreb1a, Polr2k, S100pbp, Ilk, Syne3, Mthfr, Tmem163, Fdxr, Fam219a,
Nfe2l1, Dsel, Syngr3, Vegfa, Phf24, Nat10, Ascl5, Asic3, Crcp, Ppp1r16a, Nsmce3, Grm2, Dffb, Six5, Cdt1, Gfm2, Hbp1, Pabpc5, Slc30a2, Ptk2, Bloc1s5, Ddx54, Anapc13, Wnt9a, Pard3,
Hs3st1, Fahd1, Rfc3, Psapl1, Med6, Gpd2, Tank, Polg2, Fhit, Ctsa, Pfkfb3, Chmp2b, Cdk5, Gdi2, Ptges3l, Fabp5, Orc4, Atoh7, Or2t47, Cox8a, Dcxr, Adprh, Usf1, Foxa2, Mt4,
Pcgf3, Map3k3, Gsn, Faap24, Mapk8, Tob1, Ccdc92b, Abhd12, Higd2a, Cisd2, Ca7, Pfas, Dpp10, Supt20, Sh3bp5l, Mfap5, Usp11, Pkn3, Ppp2r1a, Nudt14, Hes1, Slc37a3, Tars3, Arl2, Fndc7,
Fcmr, Arhgap20, Klf7, Eno2, Gpc2, Odad1, Dlg3, Hhipl2, Tmt1a, Efcc1, Hoxa10, Als2, Mettl3, Fstl4, Mxd1, Mcm7, Lcn11, Rnf168, Zfp874b, Stip1, Tmem41b, Tmem248, Rnf166, Lamc2, Galc,
Aurkaip1, Fbxo9, Mgp, Tmem230, Ngly1, Lca5, Nanos1, Chst11, Fam13a, Wdr1, Zfp446, Epha6, Clcn2, Mfap3l, Fbxl7, Fcgr3, Meaf6, Rplp0, Zfp944, Tgm2, Zdhhc13, Rgma, Samtor, B3gat3, Cox6a1,
Ube2e2, Zc2hc1a, Nr1d2, Nkx2-9, Gtf3c2, Gm20538, Yipf3, Tp63, Atad2b, Tdrp, Pih1d2, Paox, Tmem256, Myo1d, Dmkn, Adprs, Bckdha, Hadha, Prpf31, Gramd4, Polh, Lrrc41, Chek2, Zzef1, Bace2,
Cfap210, Cacna1b, Acvr1c, Pde6b, Lmod1, Nmnat3, Ube2o, Sar1b, Bicc1, Tpi1, Usp43, Ndufc1, Pfdn6, Rmdn3, Atp5mf, Mad2l1bp, Lman2, Rfx4, Aqp3, Ss18l2, Reep2, Samd10, Zdhhc24, Jakmip1, Ube2g2,
Iffo1, Pigw, Scai, Selplg, Garre1, Stradb, Chd1l, Stimate, Igsf9, Lca5l, Tafa3, Ndufaf2, Aak1, Nsd2, Vezt, Pdpn, Zfp281, Trim16, Cenpf, Pcnp, Rbp4, Scn1b, Enpp3, Pepd, Ltbp4,
Tnfaip8l2, Cacng7, Dcaf15, Ubxn4, Hmox2, Ppid, Csk, Cfap46, Zfp668, Zfhx3, Uevld, Phlda1, Smarca4, Tmem263, St6galnac2, Eml5, Spty2d1, Pax3, Anp32b, Nifk, Cav3, Cpsf7, Marchf8, Garin5a, Dip2c,
Rala, Crlf2, Agtrap, Emsy, Polr1c, Tmem11, Glmn, Vamp3, Serinc3, Farsb, Arhgap26, Ercc1, Slc19a2, Rfc5, Acsbg1, Dhodh, Prpf40b, Polr2a, Loxl1, Myo6, Tex264, Ypel4, Lratd1, Fam13c, Ndufaf3,
Capn7, Cyth1, Sh3pxd2b, Sfswap, Camk1, Aftph, Crebzf, Slc44a1, Klhl7, Cpsf4l, Tsnax, Gla, Wdr76, Xcl1, Nxph1, Sp4, Ric1, Tmem120a, Cmbl, Dync1li2, Nt5dc3, Tfam, Mpg, G430095P16Rik, Actr5,
Cct7, Lin28a, Dusp28, Zbtb18, Mettl4, Hspa4, Tmem63b, Slc50a1, Il36rn, Tchp, Neil1, Pals1, Utp14a, Osgep, Rad1, Aven, Anks6, Fhad1, Gprc5b, Plaat3, Mplkip, Ubr4, Megf9, Ninj2, Arhgef18,
Mmel1, Hes2, Stpg2, Ints13, Morn3, Kcnj8, Cfap61, Camk4, Irx2, Dnm1, Lhfpl5, Mmp9, Mecr, Mdk, Tspan12, Rfxap, Mpl, Mblac2, Abhd10, Lap3, Mars2, Itgb1bp1, Nudt16l1, Kprp, Cpped1,
Txnl4a, Clpsl2, Gaa, Stard4, Mtcl2, Gm5113, Avl9, Coa5, Tst, Hspa1b, 4930522L14Rik, Prelid3a, Shmt1, Ppa2, Yipf6, Kctd5, Kdm6a, Baiap2, Crem, Pomp, Tbc1d17, Gmds, Plcb2, Hoxd8, Zfp69,
Axdnd1, Gabpa, Cnih3, Mecp2, Zfp639, Mrto4, Dhx37, Slc49a3, Pcna, Fis1, Ift52, Lsamp, Tmco6, Slc31a2, C730034F03Rik, Zfp369, Impact, Dnah10, Lsm11, D16Ertd472e, Ccdc40, Msantd3, Dysf, Mpp1, Ufsp2,
Tppp, Bnipl, Trpv3, Gdap2, Uqcr10, Akap10, Txndc11, Glo1, Mark2, Smim20, Tekt1, Zfp949, Vwf, Catsperd, Cldn15, Nr4a2, Topbp1, Snx33, Limd2, Fxr1, Zfp35, Cacna1c, Tm9sf4, Ttbk2, Dcp1b,
Lyar, Nfkbib, Or8b57, Mid1, Kif17, Hdac10, Cnn2, Ube3d, Pheta2, Hnrnph2, Ankle2, Mettl25, Pamr1, Nudc, R3hdm2, Nup50, Wdr81, Zfp395, Tusc2, Upp1, Wdr73, Mapk10, Edrf1, Adam19, Pdlim2,
Gm10644, Xrcc6, Erbb2, Snx8, Gdpd2, Rnf182, Tdrd3, Bltp1, Ppp2r3a, Vps72, Dpysl5, Tars1, AA474408, Atp5f1b, Nav2, Fkbp10, Ift88, Angel1, Gckr, Crtc2, Vamp2, Dhdds, Smc2, Dnali1, Cse1l,
Ghr, Itgbl1, Rab2a, Elp6, Mbnl3, Pip5k1b, Il34, Ttc38, Hdhd5, Adnp2, Sco1, Gpx1, Id2, Irak3, Hgd, Leprotl1, Mamdc2, Acap2, Mtrf1, Actn4, Ttc17, Zfp810, Chst7, Pde1b, Gprc6a,
Oxr1, Vti1a, Gpr75, Rgs12, Arpin, Macroh2a1, Ccdc186, Cnot4, Slbp, Csnk1g2, Abca8b, Sh3glb1, Cdc42, Zbed6, H2bc7, Ddx25, Greb1l, Sphk2, Rock2, Trim23, Tmem65, Mgst2, Mynn, Plau, Mrps18c,
Wdr89, Fbxl12, Mst1r, Rbm27, Shisa7, Ubqln4, Tmem235, AA986860, Palld, Aldob, Bcl2l12, Depdc7, Atm, Mamld1, Dock8, Tmem87b, Ppargc1b, Pop7, Nin, Mier2, Prpf19, Ppp1r18, Cdk12, Yy1, Lingo2,
Xpot, Fgf1, Fbxl9, Mybph, Dnajc5, Parp6, Bcl11a, Evl, Srrm4, Amigo1, Sarm1, Tbc1d22a, Depdc1a, Ikzf2, Antxr2, Zmym5, Pak1, Homer3, Rplp1, Ndc80, Inha, Gpr162, Ankrd34b, Plekha2, Cttn,
Medag, Mb21d2, Ipmk, Tshz2, Foxp4, Cobl, Thtpa, Kndc1, Spock2, Bhlhe41, Aarsd1, Ccdc116, Azi2, Fam151b, Elp1, Med4, Dr1, Fscn1, Map3k9, Fubp3, Sp140l2, Aldh4a1, Tex46, Ss18l1, Cabp1,
Cep126, Bag4, Pax5, Crebrf, Pde11a, Ccdc77, Tle1, Dlk2, Fam117b, Slc30a7, Fnbp4, Scnn1g, B3gnt5, Mcoln1, Setd5, Prrc2b, Dhrs4, Lrfn2, Dctpp1, Med21, Ube2b, Nudt17, Rnf207, Terb2, Stk38,
Depdc5, Kiaa0895, Zeb2, Zswim5, Zfp945, Psat1, Ampd3, Gspt2, Snx6, Gal, Irf5, Sra1, Isl1, Rad18, Tgfbr1, Kitl, Gm20441, Zmiz2, Deup1, 3110001I22Rik, Csnk1e, Sag, Trgv7, Ncapd2, Tbc1d19,
Cd99l2, Tmem106c, Celsr3, Prkcg, Fndc3b, Arl13b, Myo9a, Hnf1b, Depdc1b, Entpd6, Pbrm1, Slc12a4, Zng1, Bpifa3, Esrp1, Tomm20, Zfp277, Nxt2, Myo1b, Ighv1-67, Slc38a2, Polm, Lmtk2, Tpm4, Skap2,
Il7, Rest, Slc8a2, Galnt7, Flad1, Stoml1, Rnft2, Zfas1, Qdpr, Ranbp2, Susd3, Cip2a, Tmf1, Tedc2, Ablim2, Inpp5f, Ttc34, Pitpnm3, Map2k5, Sln, Lrp2bp, Fig4, Plxna3, Cenpi, Pou4f3,
Cped1, Ankrd2, Hsd3b7, Taf6, Guca2b, Kyat1, Gm21992, Cachd1, Pgk2, Eml4, Drg2, Rpp21, Nckipsd, Gtpbp3, Rer1, Slc6a9, Rpusd1, Gtf3c3, Nptx1, Nppa, Zfp707, F930017D23Rik, P3h4, Lzts1, Rassf7,
A630076J17Rik, Pdcd10, Gem, Timm10, Plekhb2, 2310057M21Rik, Galk2, Nudt8, Mfrp, Cimip2c, Ppp2r2a, Heatr6, Chrng, Prr7, Rrp9, Prelid3b, Cinp, Nrsn2, Scly, Igkv8-34, Hyal2, Nek7, Ccdc62, Ubxn2b, Ccdc24,
Tcam1, Polr3b, Slc66a3, Cyld, Acss2, Josd1, Cdhr3, Ddx47, Yaf2, Acot8, Zfp61, Psmb10, Cox6a2, Mxra7, Kyat3, Stx2, Tox3, Calr, Gm20449, BC034090, Ccar2, Aebp1, Stkld1, Sulf1, Cuedc1,
Pank3, Spg7, Btn2a2, Wdr70, Arpp21, Vwa5b1, Kif20b, Ndufs6, Ascl4, Psmg2, Mgat5b, Degs2, Cyp3a13, Shisa6, Des, Arhgap24, Tbc1d24, Dab2ip, Cd44, 4930544D05Rik, Zfand1, Serpina5, Gstcd, Mycbpap, Parl,
Knl1, Kctd7, Trim72, Sh3bp4, Dhx16, Tln2, Mthfd1, Mto1, Cyth4, Tfcp2, Palm, Zfp105, Cyb5r4, Bbip1, H2ac4, Ttll13, Gata3, Insc, Polr2d, Vwa3a, Atp1a3, Cyth3, Rassf2, Sms, Nemp1,
Ift54, Lama2, H2bc4, Dnah17, Glt6d2, Pcdh9, Ccdc122, Slx1b, Ucma, Psmd6, Rubcnl, Cul3, Klhl41, Ahcyl1, Ptch2, Dnajc13, Ankrd50, Cd38, Hdac6, Hdac4, Tsku, Gemin7, Ugt1a6a, Adcy3, Slco2a1,
Nipsnap3b, Tfe3, Naa35, Bnip2, Gys1, Aggf1, Stxbp2, Tia1, Eif3g, Gm5134, Atp1b1, Gm10337, Amtn, Bace1, Dazap2, Col13a1, Gpr25, Plin2, Sec61b, Ryr1, Ak5, Idh3b, Dmtf1, Snrpb, Zfp691,
Mettl22, Prss36, Ei24, Cpox, Atxn7l3b, Inpp5b, Khsrp, Rnf149, Snx1, Ctps1, Tnfsf10, Ntrk1, Tubb3, Slc26a2, Cyth2, AB124611, Idh2, Zfp324, Ceacam3, Gatad2a, Dclre1c, Ston1, Spata2, Slc6a6, Kif14,
Slco4a1, Fbxo6, Slc7a4, Epop, Gnl3, Akr1b1, Otud6b, Vma22, Krt83, Selenon, Casp6, Capsl, Smu1, Tor3a, Wdr41, Usp32, Ptprn2, Acer3, Dapk3, Trbv12-2, Zfp938, Tspan32, Ttc39b, Osr1, Pcid2,
Slfn9, Ints1, Mroh7, Lmo4, Rgs19, Cimip5, Rbbp8, Mtf1, Atg16l1, Psmd5, Rdx, Ppp1r3f, Fbn1, Zfp280b, Shc2, Slc25a38, AW551984, A4galt, Lztfl1, Zfp622, Osbpl2, Trappc2l, Lmtk3, Sirpa, Usp36,
Ugcg, Nkain1, Glul, Slc25a5, Plekha3, Mrpl53, Ift20, Nap1l5, Gm43738, Washc4, Fchsd2, Csgalnact2, Ackr4, Xkr6, Scg2, Gm27021, Klhl9, Gucy1a2, Mcrip1, Cibar2, Pitx2, Cdc42ep5, Set, Trmt10c, Prickle1,
Fut4, Sgtb, Abhd14b, Dph5, Psmb4, Dnajb4, Hars2, Mdh1, Zfp507, Eif2ak3, Scml2, Rpusd4, 4930404H24Rik, Gm10542, Trim27, Krtap10-22, Coq10b, Rfx1, Ms4a8a, Snai2, Mmd2, Eef1g, Abhd14a, Padi2, Naxd,
Mindy1, Stam2, Aamp, Coro2b, Ccdc9b, Parvb, Ddx55, Zfp750, Tmem38a, Spire2, Cblb, Cep68, Crip2, Crym, Fam110b, Slc30a9, Adad2, 1110004F10Rik, Tmub2, Cdkn2aip, Sbsn, Ccdc85a, Yju2, Akap17b, Shisa3,
P2ry12, Tk2, Schip1, Rps24, Agpat2, Zdhhc3, Lsm3, Trim55, Tarbp2, Plekhf2, Ctdsp1, Cpa1, Ccdc184, Lbhd1, Snph, Lrif1, Sirt6, Pprc1, Iqub, Sh3bgr, Zcchc4, Nefh, Gm10762, Commd6, Smg5,
Tril, Wrnip1, Lrrc46, Vars1, Wdr55, Mxd4, Eif1a, Epn3, Srebf1, Carns1, Foxc2, Cdr2, Rgs3, Egr2, Nt5c2, Fgd4, Emc9, Ccm2, Tead3, Ywhab, Pdzd2, Sun2, Gprin3, Eef1akmt4, Ercc6l2,
Phldb3, Esr1, Ergic3, St6galnac4, Atcay, Ntn4, Alg9, Uprt, Hs3st3a1, Gas2l1, Nmral1, Hsd17b10, Fbxo17, Slk, Ndufaf4, Akain1, Chchd2, Mroh6, Ccdc51, Lig1, Apon, Hacl1, Cog3, Ino80e, Zbed3,
Arf4, Ctps2, Ccdc150, Insyn1, Nadsyn1, Abcb1b, Tor1a, Htatip2, Usp38, Dpp8, Kbtbd6, Rab5c, Cpne1, Nkx2-2, Fhdc1, Man2a2, Spg21, Wdsub1, S100a8, Faah, Plcb4, Lrrc40, Elof1, Pacs2, Krt77,
Rabif, Dll4, Zbtb7c, Kif7, Prdm5, Ppfibp2, Zer1, Celf3, Tmem45a, Calu, Arhgef10l, Tor4a, Emc8, Mgat3, Ect2, Tfap4, Zfp219, Rdh10, Lasp1, Psmb7, Sh3d19, Sntb2, Iah1, Gng13, Plk1,
Psmc6, Hoxa9, Lin52, Mea1, Zcchc14, Efhd1, Pcf11, Katnbl1, Actn1, Nup188, Fbxo32, Btaf1, Thbs3, Htra1, Eef2kmt, Gm37988, Fam193b, Muc6, Pafah1b2, Lhx2, Dus2, Upk3bl, Gm4861, Ecel1, Rnf19a,
Aspm, Lsm4, Pomgnt2, Nsfl1c, Crisp1, Pcyt2, Cox14, Gm10717, Tub, Exph5, Dop1b, Gigyf1, Myb, Eya3, Atf6b, Mcrip2, Idh3g, Jdp2, Cog4, Mrpl46, Fam90a1b, Nrep, Ccl22, Alkbh7, Ttc19,
Rhot2, Cldn3, Cabin1, Rab3b, Cnga2, Rfxank, Chordc1, Snx19, Slc2a1, Pip4k2c, Gm6034, Terf2ip, Gjc2, Tcf4, Hat1, Exoc3, Slc10a7, Armc6, Parp3, Kank4, Gab3, Ube2ql1, Zfp251, Gm26992, Atp11c,
Rabl6, Igfbp5, Bicra, Ccdc163, Rnf157, Glud1, Efnb2, Slc37a4, Rlf, Srf, Ndufv3, Gk, Scarb1, Tnpo3, Rida, 1700001K19Rik, Trpc4ap, Mon1b, Dnajc22, Gm5475, Mrpl27, Tnfrsf14, Ndufb8, A730015C16Rik, Rnf14,
Tnpo2, Gldc, Ddx60, Ino80d, Sim1, Afmid, Rab36, Fign, Gdap1l1, B3galt1, Tma7, Mmp15, Me1, Ate1, Angptl4, Csnk2a2, Celsr1, Cep70, Tmem176b, Dnm3, Fam241b, Tmem170b, Lamc1, Gpld1, Gm29609,
Spag6, Pacc1, Cthrc1, N4bp2, Prokr2, Cdyl2, Ttll7, Tdrd1, Rab43, Tsga10, Igll1, Lrrd1, Ror1, Nprl3, Trmt44, Tas2r107, Begain, Prss16, Krt86, Acsf3, Spata7, Dleu7, Elp4, Arhgap23, Htr1d,
Tnp1, Slc12a9, Hnrnpf, Tstd1, Acrbp, Pex12, Ptp4a1, Tanc2, Mov10, Ctc1, Ampd1, Bid, Top3b, Hsf2, Rps15, Emd, Slc2a12, Krtcap3, Rrm1, Atp6v1a, Eif2a, Lmbr1, Uchl4, Ing2, Cfap20dc,
Plaa, Mau2, Acot3, Tgfbrap1, Psmd9, Btbd19, Sepsecs, Mrtfb, 2310061I04Rik, Tmem101, Wasl, Dmac2l, Slc12a5, Cdkn2a, Krt34, Slc25a27, Snrnp25, Pfkp, Chchd1, Prkra, Gabrg3, Rnf13, Misfa, Lonp1, Wnt2b,
Cbln3, Slc6a5, Pramel23, Ap1s2, Prdm2, Gart, Gphr, Abr, Prss58, Gapdh, Bmp2k, Cdan1, Nav3, Rilpl1, Ifi204, Kctd13, Rprd2, Ranbp3, Stt3b, Ctnnd2, Cdh7, Ociad1, Atox1, Mtmr6, Cux1,
Rusc2, Brd3, Ulk3, Sparc, Cenpc1, Slc25a25, Hdgf, Pym1, Rpl14, Gpr83, Airim, Mrpl52, Upf3b, G3bp1, Gm42688, Six1, St3gal3, Kcnc1, Ckmt2, Pgbd1, Gm11168, Atl2, B3glct, Zmym4, Arf5,
Gfer, Pals2, Adam17, Acat1, Acad11, Sar1a, Drc2, Togaram2, Moap1, Retreg2, Cant1, Lypla2, Asap2, Mrps30, Ca3, Akt1, Ppm1g, Cdc6, Paqr8, Sbf2, Myo3b, Apoh, Clba1, Apba1, Gstp1,
Trmu, Gdpd1, Dapl1, Snurf, Ido2, Abcd3, Ccn1, Gm21976, Cry2, Asb2, Enox2, Ilf3, Polb, Scoc, Ret, Gfi1b, Prkca, Elavl2, Mrps17, Cish, Pabpn1l, Usp9x, Fndc3c1, Akr1cl, Wnt4,
Polr3gl, Synm, Galnt2, Grin2b, Zfp160, Spin4, Myo1e, Senp5, Dusp23, Kbtbd4, Itga7, Gjb5, Blvra, Aldh1l2, Cript, Dcn, Fut8, Sox15, Entpd2, Srgn, Pstpip1, P2ry6, Zfp429, Zfyve27, Spred2,
Gpat4, Rbm7, Syde1, Skida1, Epha7, Izumo1, Nrg3, Uspl1, Fastkd1, Cenatac, Eif3j1, Gadd45g, Sf3b1, Ganc, Iftap, Adamts14, Mgll, Ift56, Lrrc8e, Tox4, Ccdc102a, Rnh1, Atp6ap2, Pmepa1, Zfp110,
Slc2a6, Zfp777, Ablim1, Ets1, Ppp2r5d, Spag7, Lpar3, Trappc8, Cox6c, Nudcd1, Ssr1, Flvcr1, Napa, Klhdc4, Slc9a6, Lmod3, Mif4gd, Sox8, Camsap2, Aif1l, Snx16, Smoc1, Sirt3, Itm2b, Timm44,
Wnt3a, Chil4, Ppa1, Egfr, Rasgrp2, Pllp, Rgs8, Enkur, Sema5a, Slc9a7, Pak1ip1, Isg20l2, Adgrb3, Dnmt3b, Pigb, Pigu, Zfp180, Arl1, Isl2, Snx5, Got2, Pigc, Zfp948, Phlpp1, Ncoa2,
Selenok, Mb, Rem1, Pex6, Pbxip1, Arpc5l, Syt9, Edem1, Stam, Gabrg1, Zpbp2, Ggcx, Lrrc14, Sys1, Rnf41, Ttc39d, Prss32, Slc8a3, Kpna2, Cd6, Synj2, Slc60a2c, Med9, Rell1, Sipa1l3,
Mmp28, Hspa5, Ppp1cc, Mylk, Ddr1, Snx9, Tcirg1, Naf1, Ranbp10, Cfap74, Igfbp1, Fbxw7, Stra8, Ppp1r9a, Emc10, Ttll5, Fam168b, Adcy10, Apba2, Hps1, Zbtb7b, Zbtb40, Chchd2l2, Ripor1, Zfand3,
Sgpp1, Il9r, Rpl27, Myl6
